Neuropsychiatric syndrome
Homo sapiens, DisGeNET, all sources

UMLS: C3203509
Class: Disease or Syndrome

Score below 0.1, mostly text-mined (6):
ACR, ALAS1, APOE, DMD, GRM5, LUCAT1
